oncostatin-M-mediated signaling pathway (GO:0038165)
Mus musculus, miEAA, GO Annotations indirect mature

microRNAs (33):
- mmu-miR-713
- mmu-miR-142a-3p
- mmu-miR-1198-5p
- mmu-miR-466a-5p
- mmu-miR-149-5p
- mmu-miR-144-3p
- mmu-miR-130a-3p
- mmu-miR-466l-5p
- mmu-miR-673-5p
- mmu-miR-425-5p
- mmu-miR-30e-5p
- mmu-miR-1187
- mmu-miR-128-3p
- mmu-miR-27a-3p
- mmu-miR-27b-3p
- mmu-miR-431-5p
- mmu-miR-362-3p
- mmu-miR-717
- mmu-miR-466e-5p
- mmu-miR-329-3p
- mmu-miR-5099
- mmu-miR-669e-5p
- mmu-miR-24-3p
- mmu-miR-466k
- mmu-miR-466i-5p
- mmu-miR-466d-5p
- mmu-miR-3097-3p
- mmu-miR-301b-3p
- mmu-miR-511-3p
- mmu-miR-466p-5p
- mmu-miR-1199-5p
- mmu-miR-1934-5p
- mmu-miR-1896
